ribonucleoside triphosphate phosphatase activity
Dictyostelium discoideum, Gene Ontology annotations

Catalysis of the reaction: a ribonucleoside triphosphate + H2O = a ribonucleoside diphosphate + H+ + phosphate.

Identifier: GO:0017111
Synonyms: NTPase activity
Parent terms: is a pyrophosphatase activity
Child terms with annotated genes: GTPase activity (223); ATP hydrolysis activity (281); CTPase activity (1); ITPase activity (1)
Aspect: molecular function
Further genes annotated only to more specific terms: 503
Evidence codes: IBA biological aspect of ancestor; IEA electronic annotation

Genes annotated directly (2):
- ragC (Ras-related GTP-binding protein): enables, IEA
- DDB_G0275001 (hypothetical protein): enables, IBA
